TG(20:0/22:1(13Z)/22:4(7Z,10Z,13Z,16Z))
Homo sapiens, Harmonizome dataset HMDB Metabolites of Enzymes

Link: http://www.hmdb.ca/metabolites/HMDB45832
Set type: metabolite
Association: protein-metabolite associations by manual literature curation
Measurement: association by literature curation

Genes (34):
LIPA, APOA5, PLB1, LIPC, MOGAT1, PNPLA4, MTTP, MOGAT2, CPT1A, APOB, LPL, DGAT2, CETP, CPT2, APOE, P4HB, MOGAT3, CD36, CPT1B, PNLIPRP1, PNLIPRP2, MGLL, LIPG, SLC27A1, PNPLA3,
LIPE, APOA1, DGAT1, PNLIP, CES1, CEL, LIPF, APOA4, APOC3
